Gene set: foxe1
Organism: Homo sapiens
Source: Harmonizome dataset GeneRIF Biological Term Annotations
Set type: biological term
Association: gene-biological term associations from literature-supported statements describing functions of genes
Measurement: association by literature curation
forkhead box E1. This intronless gene belongs to the forkhead family of transcription factors, which is characterized by a distinct forkhead domain. This gene functions as a thyroid transcription factor which likely plays a crucial role in thyroid morphogenesis. Mutations in this gene are associated with congenital hypothyroidism and cleft palate with thyroid dysgenesis. The map localization of this gene suggests it may also be a candidate gene for squamous cell epithelioma and hereditary sensory neuropathy type I. [provided by RefSeq, Jul 2008] (NCBI Entrez Gene Database, 2304)

Genes (18):
- RBFOX3 (RNA binding fox-1 homolog 3)
- USF1 (upstream transcription factor 1)
- THADA (THADA armadillo repeat containing)
- PAX7 (paired box 7)
- COL8A1 (collagen type VIII alpha 1 chain)
- MYF5 (myogenic factor 5)
- SYNE1 (spectrin repeat containing nuclear envelope protein 1)
- TGFB3 (transforming growth factor beta 3)
- GADD45G (growth arrest and DNA damage inducible gamma)
- USF2 (upstream transcription factor 2, c-fos interacting)
- FOXE1 (forkhead box E1)
- MSX1 (msh homeobox 1)
- DCAF4L2 (DDB1 and CUL4 associated factor 4 like 2)
- FILIP1L (filamin A interacting protein 1 like)
- NKX2-1 (NK2 homeobox 1)
- PAX8 (paired box 8)
- NTN1 (netrin 1)
- ATM (ATM serine/threonine kinase)
